Organism: Mus musculus
Source: Enrichr library miRTarBase 2017
Set type: experimentally supported targets of a microRNA
Resource: http://mirtarbase.mbc.nctu.edu.tw/

Genes (11):
- Tmx4 (thioredoxin-related transmembrane protein 4)
- Slc5a3 (solute carrier family 5 (inositol transporters), member 3)
- Dcx (doublecortin)
- Nup133 (nucleoporin 133)
- Wdr89 (WD repeat domain 89)
- ZNF471
- Nol11 (nucleolar protein 11)
- Sco1 (SCO1 cytochrome c oxidase assembly protein)
- Chrna1 (cholinergic receptor nicotinic alpha 1 subunit)
- Golga2 (golgin A2)
- Lrrc14b (leucine rich repeat containing 14B)

Gene set: mmu-miR-3070b-5p
